Organism: Macaca mulatta
Source: Gene Ontology annotations
Aspect: cellular component
Evidence codes: IBA biological aspect of ancestor; IEA electronic annotation

Genes annotated directly (7):
- TP53BP1 (tumor protein p53 binding protein 1): colocalizes with, IEA | located in, IEA
- RPA2 (replication protein A2): is active in, IBA | colocalizes with, IEA
- ATRX (ATRX chromatin remodeler): located in, IEA | colocalizes with, IEA
- MRE11 (MRE11 homolog, double strand break repair nuclease): located in, IEA | colocalizes with, IEA
- DCLRE1B (DNA cross-link repair 1B): located in, IEA | is active in, IBA
- NBN (nibrin): located in, IEA | colocalizes with, IEA
- KASH5 (KASH domain containing 5): is active in, IBA | located in, IEA

Genes annotated directly: located in, IEA (69):
- TINF2 (TERF1 interacting nuclear factor 2)
- SMG6 (SMG6 nonsense mediated mRNA decay factor)
- ERCC4 (ERCC excision repair 4, endonuclease catalytic subunit)
- TNKS2 (tankyrase 2)
- EZH2 (enhancer of zeste 2 polycomb repressive complex 2 subunit)
- RAD50 (RAD50 double strand break repair protein)
- TERB2 (telomere repeat binding bouquet formation protein 2)
- CDK3 (cyclin dependent kinase 3)
- TFIP11 (tuftelin interacting protein 11)
- NSMCE1 (NSE1 homolog, SMC5-SMC6 complex component)
- SUN2 (Sad1 and UNC84 domain containing 2)
- CHD4 (chromodomain helicase DNA binding protein 4)
- NSMCE4A (NSE4 homolog A, SMC5-SMC6 complex component)
- ZBTB10 (zinc finger and BTB domain containing 10)
- MAJIN (membrane anchored junction protein)
- FBXO47 (F-box protein 47)
- NSMCE2 (NSE2 (MMS21) homolog, SMC5-SMC6 complex SUMO ligase)
- CBX5 (chromobox 5)
- PML (PML nuclear body scaffold)
- SOX7 (SRY-box transcription factor 7)
- ZBTB48 (zinc finger and BTB domain containing 48)
- XRCC1 (X-ray repair cross complementing 1)
- ACD (ACD shelterin complex subunit and telomerase recruitment factor)
- MTA2 (metastasis associated 1 family member 2)
- HDAC2 (histone deacetylase 2)
- SUN1 (Sad1 and UNC84 domain containing 1)
- WRN (WRN RecQ like helicase)
- TNKS (tankyrase)
- STN1 (STN1 subunit of CST complex)
- TERB1 (telomere repeat binding bouquet formation protein 1)
- EME2 (essential meiotic structure-specific endonuclease subunit 2)
- SMC5 (structural maintenance of chromosomes 5)
- ERCC1 (ERCC excision repair 1, endonuclease non-catalytic subunit)
- NABP2 (nucleic acid binding protein 2)
- DHX36 (DEAH-box helicase 36)
- POT1 (protection of telomeres 1)
- HMBOX1 (homeobox containing 1)
- SETX (senataxin)
- SMC6 (structural maintenance of chromosomes 6)
- EID3 (EP300 interacting inhibitor of differentiation 3)
- ZSCAN4 (zinc finger and SCAN domain containing 4)
- GATAD2B (GATA zinc finger domain containing 2B)
- KDM1A (lysine demethylase 1A)
- WRAP53 (WD repeat containing antisense to TP53)
- RTEL1 (regulator of telomere elongation helicase 1)
- MUS81 (MUS81 structure-specific endonuclease subunit)
- RAD51D (RAD51 paralog D)
- SPO11 (SPO11 initiator of meiotic double strand breaks)
- CTC1 (CST telomere replication complex component 1)
- RAD51 (RAD51 recombinase)
- ZNF524 (zinc finger protein 524)
- PIF1 (PIF1 5'-to-3' DNA helicase)
- LRWD1 (leucine rich repeats and WD repeat domain containing 1)
- MEN1 (menin 1)
- TEP1 (telomerase associated protein 1)
- BRCA2 (BRCA2 DNA repair associated)
- UPF1 (UPF1 RNA helicase and ATPase)
- NABP1 (nucleic acid binding protein 1)
- TERT (telomerase reverse transcriptase)
- XRCC5 (X-ray repair cross complementing 5)
- TERF2 (telomeric repeat binding factor 2)
- RIF1 (replication timing regulatory factor 1)
- RBBP7 (RB binding protein 7, chromatin remodeling factor)
- RNF8 (ring finger protein 8)
- TERF2IP (TERF2 interacting protein)
- SLC25A16 (solute carrier family 25 member 16)
- TERF1 (telomeric repeat binding factor 1)
- SIRT6 (sirtuin 6)
- ZNF827 (zinc finger protein 827)

Genes annotated directly: colocalizes with, IEA (27):
- ATM (ATM serine/threonine kinase)
- BLM (BLM RecQ like helicase)
- CHEK2 (checkpoint kinase 2)
- FEN1 (flap structure-specific endonuclease 1)
- GAR1 (GAR1 ribonucleoprotein)
- H2AX (H2A.X variant histone)
- LOC719262
- LRIF1 (ligand dependent nuclear receptor interacting factor 1)
- ORC1 (origin recognition complex subunit 1)
- ORC2 (origin recognition complex subunit 2)
- ORC4 (origin recognition complex subunit 4)
- POLR2B (RNA polymerase II subunit B)
- PPP1CA (protein phosphatase 1 catalytic subunit alpha)
- PPP1CB (protein phosphatase 1 catalytic subunit beta)
- PPP1R10 (protein phosphatase 1 regulatory subunit 10)
- RAD17 (RAD17 checkpoint clamp loader component)
- SLX4 (SLX4 structure-specific endonuclease subunit)
- SMCHD1 (structural maintenance of chromosomes flexible hinge domain containing 1)
- THOC1 (THO complex subunit 1)
- THOC2 (THO complex subunit 2)
- THOC3 (THO complex subunit 3)
- THOC5 (THO complex subunit 5)
- THOC6 (THO complex subunit 6)
- THOC7 (THO complex subunit 7)
- TOX4 (TOX high mobility group box family member 4)
- WDR82 (WD repeat domain 82)
- WRNIP1 (WRN helicase interacting protein 1)

Further genes annotated to more specific terms (1):
TEN1

GO term: chromosome, telomeric region
The end of a linear chromosome, required for the integrity and maintenance of the end. A chromosome telomere usually includes a region of telomerase-encoded repeats the length of which rarely exceeds 20 bp each and that permits the formation of a telomeric loop (T-loop). The telomeric repeat region is usually preceded by a sub-telomeric region that is gene-poor but rich in repetitive elements. Some telomeres only consist of the latter part (for eg. D. melanogaster telomeres).
Identifier: GO:0000781
Parent terms: is a chromosomal region
Child terms with annotated genes: chromosome, subtelomeric region (2); chromosome, telomeric repeat region (13)
